# Melanoma

Organism: Homo sapiens
Source: Enrichr library PhenGenI Association 2021
Set type: genes mapped to variants associated with a trait
Resource: https://www.ncbi.nlm.nih.gov/gap/phegeni

Genes (54):
IRF4 GPRC5D SLC25A6P5 MYH7B RMDN2 PARP1 H3Y2 RPS15AP27 TYR MC1R RALY WDPCP LOC338694 FLACC1 EYS YWHAZP5 RNA5SP293 TERT CDH1 ANXA9 GMEB2 ATM CLPTM1L CDK10 PIGU
TERC RPL23AP59 DOCK3 OCA2 STMN3 MIR8081 SLC45A2 IFITM9P EXOC2 PLA2G6 STN1 CDKAL1 GPR37 MX2 MTAP FTH1P10 SDHDP3 AHR LINC-PINT LINC01010 CCND1 MIR499A FTO AFG3L1P TET2
FAM8A6P RAD17P1 LOC100996521 MIR614
